RPL18A (Homo sapiens): relations recorded in curated interaction databases

RPL18A interacts with AAR2 (BioGRID) [PMID 28515276]; ACE2 (BioGRID) [PMID 36057605]; ADAR (BioGRID) [PMID 32433965]; ADARB1 (BioGRID) [PMID 32433965, 33961781]; AGO1 (IntAct) [PMID 17932509]; AGO2 (IntAct) [PMID 17932509]; ANLN (BioGRID) [PMID 31586073]; AR (BioGRID) [PMID 32814769]; ARF1 (BioGRID) [PMID 35844135]; ATG13 (BioGRID) [PMID 35271311]; AURKB (BioGRID) [PMID 31586073]; BAP1 (BioGRID) [PMID 35446349]; BBX (IntAct/BioGRID) [PMID 28514442, 33961781]; BCAR1 (IntAct) [PMID 28007913]; BCL7B (BioGRID) [PMID 33961781]; BIRC3 (BioGRID) [PMID 30948266]; BMI1 (IntAct/BioGRID) [PMID 34316702]; BMP4 (BioGRID) [PMID 27684187]; BMS1 (IntAct/BioGRID) [PMID 28514442, 33961781]; BRCA1 (BioGRID) [PMID 26831064]; BRD4 (BioGRID) [PMID 30554943, 31239290]; BRIX1 (IntAct/BioGRID) [PMID 26344197, 28514442, 33961781]; BTF3 (BioGRID) [PMID 33644029]; C7orf50 (BioGRID) [PMID 33961781]; C8orf33 (IntAct/BioGRID) [PMID 28514442, 33961781].
RPL18A interacts with CAND1 (IntAct/BioGRID) [PMID 21145461]; CAPZA2 (BioGRID) [PMID 22863883]; CAPZB (BioGRID) [PMID 35271311]; CBX8 (IntAct/BioGRID) [PMID 26496610]; CCDC137 (BioGRID) [PMID 33961781]; CCDC140 (BioGRID) [PMID 33961781]; CCDC59 (BioGRID) [PMID 33961781]; CCNF (BioGRID) [PMID 36114006]; CDK9 (BioGRID) [PMID 26209609]; CEBPZ (IntAct/BioGRID) [PMID 28514442, 33961781]; CENPU (IntAct/BioGRID) [PMID 28514442, 33961781]; CEP135 (IntAct) [PMID 35709258]; CEP250 (BioGRID) [PMID 23443559]; CEP63 (IntAct) [PMID 35709258]; CFTR (IntAct) [PMID 29924966, 36012204]; CHD3 (BioGRID) [PMID 28977666]; CHD4 (BioGRID) [PMID 28977666]; CHMP4B (BioGRID) [PMID 31586073]; CHMP4C (BioGRID) [PMID 31586073]; CIT (BioGRID) [PMID 31586073]; CMTR1 (BioGRID) [PMID 30320910]; CNBP (IntAct/BioGRID) [PMID 28514442, 33961781]; COIL (BioGRID) [PMID 34079125]; COP1 (BioGRID) [PMID 37689310]; COPS5 (IntAct/BioGRID) [PMID 21145461].
RPL18A interacts with CPNE4 (IntAct/BioGRID) [PMID 28514442]; CTBP1 (IntAct) [PMID 31041561]; CTCF (IntAct/BioGRID) [PMID 30459231, 33961781, 34591612]; CTNNB1 (BioGRID) [PMID 27684187]; CUL1 (IntAct/BioGRID) [PMID 21145461]; CUL3 (BioGRID) [PMID 35563538]; CUL4B (BioGRID) [PMID 28225217]; CYLD (BioGRID) [PMID 27591049]; DCAF1 (BioGRID) [PMID 33961781]; DDRGK1 (BioGRID) [PMID 32807901]; DDX10 (IntAct/BioGRID) [PMID 28514442]; DDX18 (BioGRID) [PMID 26344197]; DDX21 (BioGRID) [PMID 33961781]; DDX24 (IntAct/BioGRID) [PMID 28514442, 33961781]; DDX27 (IntAct/BioGRID) [PMID 26344197, 28514442, 33961781]; DDX31 (IntAct/BioGRID) [PMID 28514442, 33961781]; DDX50 (BioGRID) [PMID 33961781]; DDX51 (IntAct/BioGRID) [PMID 28514442, 33961781]; DDX54 (IntAct/BioGRID) [PMID 28514442, 33961781]; DDX56 (IntAct/BioGRID) [PMID 17353931, 26344197, 28514442, 33961781]; DHFR2 (BioGRID) [PMID 34079125]; DHX30 (IntAct/BioGRID) [PMID 28514442, 33961781]; DHX8 (IntAct/BioGRID) [PMID 28514442]; DICER1 (BioGRID) [PMID 33961781]; DIDO1 (BioGRID) [PMID 22939629].
RPL18A interacts with DKC1 (IntAct/BioGRID) [PMID 28514442]; DNAJC11 (BioGRID) [PMID 33957083]; DNAJC19 (BioGRID) [PMID 33957083]; DNAJC2 (BioGRID) [PMID 33957083]; DNAJC5B (BioGRID) [PMID 33957083]; DOT1L (BioGRID) [PMID 35850772]; E2F4 (BioGRID) [PMID 35253629]; EBNA1BP2 (IntAct/BioGRID) [PMID 28514442, 33961781]; ECT2 (BioGRID) [PMID 31586073]; EED (BioGRID) [PMID 24457600]; EEF1A1 (BioGRID) [PMID 22939629, 26344197]; EFTUD2 (BioGRID) [PMID 28515276]; EIF1B (IntAct) [PMID 17353931]; EIF3E (IntAct/BioGRID) [PMID 26496610]; EIF6 (BioGRID) [PMID 22939629, 26344197]; EMC9 (BioGRID) [PMID 35271311]; ENY2 (BioGRID) [PMID 35271311]; ESR1 (IntAct/BioGRID) [PMID 21182205]; ESR2 (IntAct) [PMID 21182203]; EXOSC10 (IntAct/BioGRID) [PMID 28514442]; EXOSC4 (IntAct/BioGRID) [PMID 26496610]; EZH2 (BioGRID) [PMID 36517590]; F8 (IntAct/BioGRID) [PMID 30021884]; FANCD2 (BioGRID) [PMID 31180492]; FAU (IntAct) [PMID 25901680, 29143818].
RPL18A interacts with FBL (BioGRID) [PMID 22939629, 26344197]; FBP1 (BioGRID) [PMID 32041737]; FBXW7 (BioGRID) [PMID 33658012]; FOLR1 (BioGRID) [PMID 34185411]; FTSJ3 (IntAct/BioGRID) [PMID 22939629, 28514442, 33961781]; FZR1 (BioGRID) [PMID 33306668]; G3BP2 (BioGRID) [PMID 35271311]; GABARAP (IntAct) [PMID 20562859]; GBF1 (BioGRID) [PMID 31519766]; GJD3 (BioGRID) [PMID 34079125]; GLYR1 (IntAct/BioGRID) [PMID 28514442, 33961781]; GNL2 (IntAct/BioGRID) [PMID 28514442, 33961781]; GNL3 (BioGRID) [PMID 22939629]; GPATCH4 (BioGRID) [PMID 33961781]; GRB2 (IntAct) [PMID 12577067]; GRSF1 (BioGRID) [PMID 32877691]; GRWD1 (BioGRID) [PMID 29991511]; GTPBP4 (IntAct/BioGRID) [PMID 28514442]; GZF1 (BioGRID) [PMID 33961781]; H1-1 (BioGRID) [PMID 33961781]; H4C1 (BioGRID) [PMID 30804502]; H4C11 (BioGRID) [PMID 30804502]; H4C12 (BioGRID) [PMID 30804502]; H4C13 (BioGRID) [PMID 30804502]; H4C14 (BioGRID) [PMID 30804502].
RPL18A interacts with H4C15 (BioGRID) [PMID 30804502]; H4C16 (BioGRID) [PMID 30804502]; H4C2 (BioGRID) [PMID 30804502]; H4C3 (BioGRID) [PMID 30804502]; H4C4 (BioGRID) [PMID 30804502]; H4C5 (BioGRID) [PMID 30804502]; H4C6 (BioGRID) [PMID 30804502]; H4C8 (BioGRID) [PMID 30804502]; H4C9 (BioGRID) [PMID 30804502]; HDAC6 (BioGRID) [PMID 35676659]; HMGB1 (IntAct/BioGRID) [PMID 29721183]; HNF4A (BIND) [PMID 14988562]; HNRNPM (BioGRID) [PMID 22939629]; HNRNPU (IntAct/BioGRID) [PMID 22939629, 26496610]; HSPA1A (BioGRID) [PMID 32687490]; HSPA1B (BioGRID) [PMID 32687490]; HSPA7 (BioGRID) [PMID 32687490]; HSPA8 (BioGRID) [PMID 22939629]; HTRA4 (IntAct/BioGRID) [PMID 31470122]; IKBKE (IntAct) [PMID 17353931]; ILF3 (BioGRID) [PMID 22751105, 22939629, 33961781]; IMP4 (IntAct/BioGRID) [PMID 28514442]; INO80B (BioGRID) [PMID 28561026]; INS (BioGRID) [PMID 32457219]; ITFG1 (BioGRID) [PMID 25437307].
RPL18A interacts with JUN (IntAct/HPRD) [PMID 7662174, 25609649]; KCTD5 (BioGRID) [PMID 33961781]; KIF14 (BioGRID) [PMID 31586073]; KIF20A (BioGRID) [PMID 31586073]; KIF23 (BioGRID) [PMID 31586073]; KIN (BioGRID) [PMID 24140279]; KLF16 (IntAct/BioGRID) [PMID 35140242]; KLF4 (IntAct/BioGRID) [PMID 35140242]; KNOP1 (BioGRID) [PMID 33961781]; KRAS (BioGRID) [PMID 27684187]; L1TD1 (IntAct) [PMID 25702638]; LARP7 (BioGRID) [PMID 29845934]; LGALS9 (BioGRID) [PMID 31995728]; LPL (IntAct/BioGRID/HPRD) [PMID 16169070]; LRRC59 (BioGRID) [PMID 32788342]; LRRK2 (IntAct) [PMID 31046837]; LUC7L2 (BioGRID) [PMID 22939629, 34907164]; LYAR (IntAct/BioGRID) [PMID 17353931, 33961781]; MAGEB10 (IntAct/BioGRID) [PMID 28514442]; MAGEB2 (IntAct/BioGRID) [PMID 17353931, 33961781]; MAP1LC3A (IntAct) [PMID 20562859]; MAP3K12 (IntAct/HPRD) [PMID 16169070]; MAP3K14 (IntAct/BioGRID) [PMID 31980649]; MAPT (IntAct) [PMID 26269332, 35063084]; MARCKS (BioGRID) [PMID 34079125].
RPL18A interacts with MCM2 (BioGRID) [PMID 25963833]; MDK (IntAct/BioGRID/HPRD) [PMID 16169070]; MEN1 (BioGRID) [PMID 35850772]; MEPCE (BioGRID) [PMID 29845934]; METTL14 (IntAct/BioGRID) [PMID 29507755]; MICALL2 (BioGRID) [PMID 36307841]; MPHOSPH10 (BioGRID) [PMID 33961781]; MTDH (IntAct/BioGRID) [PMID 34591612]; MTF1 (BioGRID) [PMID 28416769]; MYBBP1A (IntAct/BioGRID) [PMID 28514442, 33961781]; MYC (BioGRID) [PMID 29467282, 35013218, 36424410]; MYCN (BioGRID) [PMID 35013218]; NAA40 (BioGRID) [PMID 33916271]; NAT10 (IntAct/BioGRID) [PMID 28514442]; NCAPD3 (IntAct) [PMID 29028794]; NCAPH (BioGRID) [PMID 35271311]; NCL (BioGRID) [PMID 22939629, 27049334]; NDN (BioGRID) [PMID 32529326]; NEDD4 (IntAct/HPRD) [PMID 16169070]; NEPRO (IntAct/BioGRID) [PMID 28514442, 33961781]; NF2 (BioGRID) [PMID 26549023]; NFX1 (BioGRID) [PMID 31059266]; NGDN (IntAct/BioGRID) [PMID 28514442]; NIFK (BioGRID) [PMID 22939629, 26344197, 33961781]; NIP7 (BioGRID) [PMID 33961781].
RPL18A interacts with NLRP7 (BioGRID) [PMID 33838681]; NME6 (HPRD) [PMID 16169070]; NOC2L (IntAct/BioGRID) [PMID 26344197, 28514442, 33961781]; NOC3L (IntAct/BioGRID) [PMID 28514442, 33961781]; NOL12 (BioGRID) [PMID 33961781]; NOL6 (IntAct/BioGRID) [PMID 28514442]; NOLC1 (BioGRID) [PMID 22939629]; NOP16 (BioGRID) [PMID 33961781]; NOP2 (IntAct/BioGRID) [PMID 22939629, 26344197, 28514442, 33961781]; NOP53 (IntAct/BioGRID) [PMID 28514442, 33961781]; NOP56 (BioGRID) [PMID 12777385, 22939629]; NOP58 (BioGRID) [PMID 22939629, 26344197]; NPM1 (IntAct/BioGRID) [PMID 26496610, 27184079]; NR2C2 (BioGRID) [PMID 30463901]; NSA2 (IntAct/BioGRID) [PMID 28514442, 33961781]; PA2G4 (IntAct/BioGRID) [PMID 15064750, 33479117]; PABPC1 (BioGRID) [PMID 26344197]; PABPC4 (BioGRID) [PMID 26344197]; PAGE4 (BioGRID) [PMID 32698014]; PAK1IP1 (BioGRID) [PMID 33961781]; PAK4 (IntAct) [PMID 29100370]; PAN2 (BioGRID) [PMID 23398456]; PANX1 (BioGRID) [PMID 34079125]; PATZ1 (IntAct/BioGRID) [PMID 28514442, 33961781]; PCBP1 (BioGRID) [PMID 27684187].
RPL18A interacts with PCDH7 (BioGRID) [PMID 36762613]; PDCD11 (IntAct/BioGRID) [PMID 28514442, 33961781]; PDZD8 (BioGRID) [PMID 35271311]; PES1 (BioGRID) [PMID 26344197]; PHB1 (BioGRID) [PMID 27025967]; PIH1D1 (BioGRID) [PMID 28515276]; PINX1 (IntAct) [PMID 17353931]; PLEKHA4 (BioGRID) [PMID 31091453]; POP4 (IntAct/BioGRID) [PMID 28514442, 33961781]; PPAN (IntAct/BioGRID) [PMID 28514442, 33961781]; PPP1CC (IntAct/BioGRID) [PMID 28330616, 30344098]; PPP4R2 (BioGRID) [PMID 33961781]; PPP4R3A (BioGRID) [PMID 33961781]; PRC1 (BioGRID) [PMID 31586073]; PRDM5 (IntAct/BioGRID) [PMID 28514442]; PRKAB2 (IntAct) [PMID 24625528]; PRKN (BioGRID) [PMID 32929329, 35256949, 35509820]; PRKRA (IntAct/BioGRID) [PMID 28514442, 33961781]; PRP4K (BioGRID) [PMID 33961781]; PRPF8 (BioGRID) [PMID 28515276]; PRR11 (IntAct/BioGRID) [PMID 28514442]; PSTPIP1 (IntAct/BioGRID) [PMID 17353931]; PTEN (BioGRID) [PMID 31685992]; PTK2 (BioGRID) [PMID 34079125]; PTP4A2 (BioGRID) [PMID 27432908].
RPL18A interacts with PTPN6 (IntAct/BioGRID) [PMID 27432908, 31980649]; PUM3 (IntAct/BioGRID) [PMID 28514442, 33961781]; PUSL1 (BioGRID) [PMID 33961781]; RAB5A (IntAct/BioGRID) [PMID 31980649]; RACK1 (IntAct) [PMID 25901680, 29143818]; RANBP9 (BioGRID) [PMID 34383978, 35833506]; RARA (BioGRID) [PMID 26496610]; RBM28 (IntAct/BioGRID) [PMID 28514442, 33961781]; RBM34 (IntAct/BioGRID) [PMID 28514442, 33961781]; RBM39 (BioGRID) [PMID 28302793]; RBM4 (IntAct/BioGRID) [PMID 28514442]; RBM42 (BioGRID) [PMID 35271311]; RBM8A (BioGRID) [PMID 35271311]; RC3H1 (BioGRID) [PMID 30209976]; RC3H2 (BioGRID) [PMID 30209976]; RCHY1 (BioGRID) [PMID 34091597]; RECQL4 (BioGRID) [PMID 29229926]; REST (BioGRID) [PMID 27976729]; REXO4 (IntAct/BioGRID) [PMID 28514442, 33961781]; RFC1 (IntAct/BioGRID) [PMID 28514442]; RIBC2 (IntAct/BioGRID/HPRD) [PMID 16169070]; RIN3 (BioGRID) [PMID 32552912]; RIOK1 (BioGRID) [PMID 21081503]; RIOX2 (IntAct/BioGRID) [PMID 28514442, 33961781]; RNF113A (BioGRID) [PMID 35819319].
RPL18A interacts with RNF115 (BioGRID) [PMID 18819927]; RNF2 (BioGRID) [PMID 24457600]; RNF4 (BioGRID) [PMID 29180619]; RPA1 (BioGRID) [PMID 24332808]; RPA2 (BioGRID) [PMID 24332808]; RPA3 (BioGRID) [PMID 24332808]; RPF1 (IntAct/BioGRID) [PMID 28514442, 33961781]; RPL10 (IntAct/BioGRID) [PMID 26344197, 26496610]; RPL10A (IntAct/BioGRID) [PMID 22939629, 25901680, 26344197, 28514442, 29143818]; RPL10L (IntAct/BioGRID) [PMID 22939629, 25901680, 26344197, 29143818, 33479117]; RPL11 (IntAct/BioGRID) [PMID 22939629, 25901680, 26344197, 29143818, 33479117, 33961781]; RPL12 (BioGRID) [PMID 22939629, 26344197]; RPL13 (IntAct/BioGRID) [PMID 25901680, 26344197, 28514442, 29143818, 33479117, 33961781]; RPL13A (IntAct/BioGRID) [PMID 25901680, 26344197, 27184079, 29143818, 33479117, 33961781]; RPL14 (IntAct/BioGRID) [PMID 22939629, 25901680, 26344197, 29143818, 33479117, 33961781]; RPL15 (IntAct/BioGRID) [PMID 22939629, 25901680, 26344197, 29143818, 33479117]; RPL17 (IntAct/BioGRID) [PMID 22939629, 25901680, 29143818, 33479117]; RPL18 (IntAct/BioGRID) [PMID 22939629, 25901680, 26344197, 28514442, 29143818, 33479117]; RPL19 (IntAct/BioGRID) [PMID 22939629, 25901680, 26344197, 29143818, 33479117]; RPL21 (IntAct/BioGRID) [PMID 22939629, 25901680, 26344197, 29143818, 33479117]; RPL22 (IntAct/BioGRID) [PMID 22939629, 25901680, 26344197, 29143818, 33479117]; RPL23 (IntAct/BioGRID) [PMID 22939629, 25901680, 26344197, 29143818]; RPL23A (IntAct/BioGRID) [PMID 22939629, 25901680, 26344197, 28514442, 29143818, 33479117]; RPL24 (IntAct/BioGRID) [PMID 22939629, 25901680, 26344197, 29143818, 33479117]; RPL26 (IntAct) [PMID 25901680, 29143818, 33479117].
RPL18A interacts with RPL26L1 (BioGRID) [PMID 33961781]; RPL27 (IntAct/BioGRID) [PMID 25901680, 26344197, 29143818, 33479117]; RPL27A (IntAct/BioGRID) [PMID 25901680, 26344197, 29143818, 33479117]; RPL28 (IntAct/BioGRID) [PMID 25901680, 28514442, 29143818, 33479117]; RPL29 (IntAct) [PMID 25901680, 29143818, 33479117]; RPL3 (IntAct/BioGRID) [PMID 22939629, 25901680, 26344197, 28514442, 29143818, 33479117 and 1 more]; RPL30 (IntAct/BioGRID) [PMID 22939629, 25901680, 26344197, 28514442, 29143818, 33479117 and 1 more]; RPL31 (IntAct/BioGRID) [PMID 22939629, 25901680, 26344197, 29143818]; RPL32 (IntAct/BioGRID) [PMID 22939629, 25901680, 26344197, 28514442, 29143818, 33479117 and 1 more]; RPL34 (IntAct) [PMID 25901680, 29143818, 33479117]; RPL35 (IntAct/BioGRID) [PMID 25901680, 26344197, 29143818, 33479117]; RPL35A (IntAct/BioGRID) [PMID 25901680, 26344197, 29143818, 33479117]; RPL36 (IntAct/BioGRID) [PMID 16169070, 25901680, 26344197, 29143818, 33479117, 33961781]; RPL36A (IntAct) [PMID 25901680, 29143818, 33479117]; RPL36AL (BioGRID) [PMID 33961781]; RPL37 (IntAct) [PMID 25901680, 29143818, 33479117]; RPL37A (IntAct/BioGRID) [PMID 22939629, 25901680, 26344197, 28514442, 29143818, 33479117]; RPL38 (IntAct/BioGRID) [PMID 25901680, 26344197, 29143818, 33479117]; RPL39 (IntAct) [PMID 25901680, 29143818, 33479117]; RPL3L (BioGRID) [PMID 26344197]; RPL4 (IntAct/BioGRID) [PMID 22939629, 25901680, 26344197, 28514442, 29143818, 30021884 and 2 more]; RPL41 (IntAct) [PMID 25901680, 29143818]; RPL5 (IntAct/BioGRID) [PMID 22939629, 25901680, 26344197, 29143818, 33479117]; RPL6 (IntAct/BioGRID) [PMID 22939629, 25901680, 26344197, 29143818, 33479117]; RPL7 (IntAct/BioGRID) [PMID 22939629, 25901680, 26344197, 29143818, 33479117].
RPL18A interacts with RPL7A (IntAct/BioGRID) [PMID 22939629, 25901680, 26344197, 28514442, 29143818, 33479117 and 1 more]; RPL8 (IntAct/BioGRID) [PMID 22939629, 25901680, 26344197, 28514442, 29143818, 33479117 and 1 more]; RPL9 (IntAct/BioGRID) [PMID 22939629, 25901680, 26344197, 29143818, 33479117]; RPL9P7 (IntAct/BioGRID) [PMID 22939629, 25901680, 26344197, 29143818, 33479117]; RPL9P8 (IntAct/BioGRID) [PMID 22939629, 25901680, 26344197, 29143818, 33479117]; RPLP0 (BioGRID) [PMID 22939629, 26344197, 33961781]; RPLP0P6 (BioGRID) [PMID 22939629]; RPLP1 (BioGRID) [PMID 26344197]; RPLP2 (BioGRID) [PMID 26344197]; RPS10 (IntAct/BioGRID) [PMID 25901680, 26344197, 29143818]; RPS10P5 (BioGRID) [PMID 22939629]; RPS11 (IntAct/BioGRID) [PMID 22939629, 25901680, 26344197, 29143818]; RPS12 (IntAct/BioGRID) [PMID 22939629, 26344197, 29143818]; RPS13 (IntAct/BioGRID) [PMID 22939629, 25901680, 26344197, 29143818]; RPS14 (IntAct/BioGRID) [PMID 22939629, 25901680, 26344197, 29143818]; RPS15 (IntAct/BioGRID) [PMID 25901680, 26344197, 29143818]; RPS15A (IntAct/BioGRID) [PMID 22939629, 25901680, 26344197, 29143818]; RPS16 (IntAct/BioGRID) [PMID 22939629, 25901680, 26344197, 29143818]; RPS17 (IntAct) [PMID 25901680, 29143818]; RPS18 (IntAct/BioGRID) [PMID 25901680, 26344197, 29143818]; RPS19 (IntAct/BioGRID) [PMID 22939629, 25901680, 26344197, 29143818]; RPS2 (IntAct/BioGRID) [PMID 22939629, 25901680, 26344197, 29143818]; RPS20 (IntAct/BioGRID) [PMID 22939629, 25901680, 26344197, 29143818]; RPS21 (IntAct/BioGRID) [PMID 22939629, 25901680, 29143818]; RPS23 (IntAct/BioGRID) [PMID 22939629, 25901680, 26344197, 29143818].
RPL18A interacts with RPS24 (IntAct/BioGRID) [PMID 22939629, 25901680, 29143818]; RPS25 (IntAct/BioGRID) [PMID 25901680, 26344197, 29143818]; RPS26 (IntAct/BioGRID) [PMID 22939629, 25901680, 26344197, 29143818]; RPS27 (IntAct/BioGRID) [PMID 25901680, 26344197, 29143818]; RPS27A (IntAct/BioGRID) [PMID 22939629, 25901680, 26344197, 29143818]; RPS28 (IntAct) [PMID 25901680, 29143818]; RPS29 (IntAct) [PMID 25901680, 29143818]; RPS3 (IntAct/BioGRID) [PMID 22939629, 25901680, 26344197, 29143818]; RPS3A (IntAct/BioGRID) [PMID 22939629, 25901680, 26344197, 29143818, 33961781]; RPS4X (IntAct/BioGRID) [PMID 22939629, 25901680, 26344197, 29143818]; RPS5 (IntAct/BioGRID) [PMID 22939629, 25901680, 26344197, 29143818]; RPS6 (IntAct/BioGRID) [PMID 22939629, 25901680, 26344197, 29143818, 29568061]; RPS7 (IntAct/BioGRID) [PMID 22939629, 25901680, 26344197, 29143818]; RPS8 (IntAct/BioGRID) [PMID 22939629, 25901680, 26344197, 29143818]; RPS9 (IntAct/BioGRID) [PMID 25901680, 26344197, 29143818]; RPSA (IntAct/BioGRID) [PMID 22939629, 25901680, 26344197, 29143818]; RRP1B (IntAct/BioGRID) [PMID 20926688, 28514442]; RRP7A (IntAct/BioGRID) [PMID 28514442]; RRP8 (IntAct/BioGRID) [PMID 28514442, 33961781]; RRS1 (IntAct/BioGRID) [PMID 22939629, 28514442, 33961781]; RSBN1 (IntAct/BioGRID) [PMID 28514442, 33961781]; RSL1D1 (BioGRID) [PMID 33961781]; RTCA (IntAct/BioGRID) [PMID 17353931]; SAR1A (BioGRID) [PMID 35844135]; SAR1B (BioGRID) [PMID 35844135].
RPL18A interacts with SDAD1 (IntAct/BioGRID) [PMID 28514442]; SEC61B (BioGRID) [PMID 35271311]; SF3B1 (BioGRID) [PMID 22751105]; SF3B3 (BioGRID) [PMID 26344197]; SH3BGRL (BioGRID) [PMID 34870550]; SIRT7 (BioGRID) [PMID 22586326]; SNAI1 (BioGRID) [PMID 29331416]; SNRNP70 (BioGRID) [PMID 29802200]; SNU13 (BioGRID) [PMID 22939629]; SOX2 (BioGRID) [PMID 21280222]; SRBD1 (IntAct/BioGRID) [PMID 28514442, 33961781]; SRP19 (BioGRID) [PMID 35271311]; SRP68 (IntAct/BioGRID) [PMID 28514442, 33961781]; SRP72 (BioGRID) [PMID 35271311]; SRPK2 (BioGRID) [PMID 33961781]; SRRM1 (IntAct/BioGRID) [PMID 28514442]; SRSF1 (BioGRID) [PMID 33961781]; SRSF5 (BioGRID) [PMID 33961781]; SRSF6 (BioGRID) [PMID 33961781]; STAU1 (IntAct/BioGRID) [PMID 28514442, 33961781]; STIP1 (BioGRID) [PMID 33239621]; SUB1 (BioGRID) [PMID 22939629]; SURF6 (BioGRID) [PMID 33961781]; SYNE3 (BioGRID) [PMID 34079125]; TAF1C (IntAct/BioGRID) [PMID 28514442, 33961781].
RPL18A interacts with TAF1D (IntAct/BioGRID) [PMID 28514442, 33961781]; TARDBP (BioGRID) [PMID 20020773]; TENT4B (BioGRID) [PMID 33961781]; TEX10 (BioGRID) [PMID 33961781]; THAP7 (IntAct/BioGRID) [PMID 26186194, 28514442]; TLE5 (IntAct/HPRD) [PMID 16169070]; TNK2 (IntAct/HPRD) [PMID 16169070]; TP53 (BioGRID) [PMID 23443559]; TPR (BioGRID) [PMID 22939629]; TPT1 (IntAct) [PMID 27607350]; TRAF4 (BioGRID) [PMID 35895752]; TRAF6 (IntAct) [PMID 17353931]; TRIM23 (BioGRID) [PMID 35844135]; TRIM25 (BioGRID) [PMID 29117863]; TRIM31 (BioGRID) [PMID 34650049]; TRIM37 (BioGRID) [PMID 33194618]; TRIM67 (BioGRID) [PMID 36215168]; TRMT1L (IntAct/BioGRID) [PMID 28514442, 33961781]; TSPYL1 (IntAct/BioGRID) [PMID 28514442, 33961781]; TSPYL2 (IntAct/BioGRID) [PMID 28514442, 33961781]; TTF1 (IntAct/BioGRID) [PMID 28514442, 33961781]; TUBB2B (BioGRID) [PMID 33961781]; TUBG1 (BioGRID) [PMID 23443559]; TUBGCP4 (BioGRID) [PMID 23443559]; TUT7 (IntAct/BioGRID) [PMID 28514442, 33961781].
RPL18A interacts with U2AF2 (BioGRID) [PMID 22939629]; UBA52 (IntAct/BioGRID) [PMID 25901680, 26344197, 29143818, 33479117]; UBB (BioGRID) [PMID 26344197]; UBC (BioGRID) [PMID 26344197]; UBL4A (BioGRID) [PMID 23246001]; UCHL1 (BioGRID) [PMID 32120844]; UFL1 (BioGRID) [PMID 32807901]; URB1 (IntAct/BioGRID) [PMID 28514442, 33961781]; URB2 (IntAct/BioGRID) [PMID 28514442, 33961781]; USP15 (BioGRID) [PMID 33378683]; VCAM1 (IntAct) [PMID 22623428]; VCP (BioGRID) [PMID 23443559, 35562734]; VHL (IntAct/BioGRID) [PMID 17353931, 21942715]; VRK1 (BioGRID) [PMID 28927264]; VRK3 (BioGRID) [PMID 28927264]; WDR36 (IntAct/BioGRID) [PMID 28514442, 33961781]; WDR5 (BioGRID) [PMID 33022573]; WNT8B (IntAct/BioGRID) [PMID 30021884]; WWP1 (BioGRID) [PMID 35264565]; WWP2 (BioGRID) [PMID 31048545]; XPC (IntAct) [PMID 34591642]; XPO1 (BioGRID) [PMID 26673895]; YTHDC2 (IntAct/BioGRID) [PMID 28514442, 33961781]; ZC3H18 (IntAct/BioGRID) [PMID 29298432]; ZC3H3 (BioGRID) [PMID 33961781].
RPL18A interacts with ZC3HAV1 (IntAct/BioGRID) [PMID 28514442, 33961781]; ZNF22 (BioGRID) [PMID 33961781]; ZNF48 (BioGRID) [PMID 33961781]; ZNF512 (BioGRID) [PMID 33961781]; ZNF668 (BioGRID) [PMID 33961781]; ZNF689 (IntAct/BioGRID) [PMID 28514442, 33961781]; ZNF71 (IntAct/BioGRID) [PMID 28514442]; ZNF770 (BioGRID) [PMID 33961781]; ZRANB1 (BioGRID) [PMID 35944360].
RPL18A is in a complex with ACTA2 (CORUM) [PMID 12777385]; ACTG2 (CORUM) [PMID 12777385]; BRIX1 (CORUM) [PMID 12777385]; DDX21 (CORUM) [PMID 12777385]; DHX9 (CORUM) [PMID 12777385]; DICER1 (CORUM) [PMID 17507929]; EBNA1BP2 (CORUM) [PMID 12777385]; EEF1A1 (CORUM) [PMID 12777385]; EEF2 (CORUM) [PMID 12777385]; EIF6 (CORUM) [PMID 17507929]; FAU (CORUM) [PMID 14681386]; FBL (CORUM) [PMID 12777385]; GNL3 (CORUM) [PMID 12777385]; H1-10 (CORUM) [PMID 12777385]; H1-3 (CORUM) [PMID 12777385]; H2BC14 (CORUM) [PMID 12777385]; HNRNPA1 (CORUM) [PMID 12777385]; HNRNPM (CORUM) [PMID 12777385]; HNRNPU (CORUM) [PMID 12777385]; IGF2BP1 (CORUM) [PMID 12777385]; ILF2 (CORUM) [PMID 12777385]; ILF3 (CORUM) [PMID 12777385]; LUC7L2 (CORUM) [PMID 12777385]; LYAR (CORUM) [PMID 12777385]; MOV10 (CORUM) [PMID 17507929].
RPL18A is in a complex with MYBBP1A (CORUM) [PMID 12777385]; NAP1L1 (CORUM) [PMID 12777385]; NCL (CORUM) [PMID 12777385]; NOLC1 (CORUM) [PMID 12777385]; NOP56 (CORUM) [PMID 12777385]; NOP58 (CORUM) [PMID 12777385]; NPM1 (CORUM) [PMID 12777385]; PWP1 (CORUM) [PMID 12777385]; RBM28 (CORUM) [PMID 12777385]; RNA28S5 (IntAct) [PMID 14681455, 25901680, 26684695, 30075139, 34081545, 36517592]; RNA5-8S5 (IntAct) [PMID 14681455, 25901680, 26684695, 30075139, 34081545, 36517592]; RNA5S17 (IntAct) [PMID 14681455, 25901680, 26684695, 30075139, 34081545, 36517592]; RPL10 (IntAct/CORUM) [PMID 12777385, 14681386, 14681455, 25901680, 26684695, 30075139 and 2 more]; RPL10A (IntAct/CORUM) [PMID 12777385, 14681386, 14681455, 17507929, 25901680, 26684695 and 3 more]; RPL10L (IntAct) [PMID 14681455, 25901680, 30075139]; RPL11 (IntAct/CORUM) [PMID 12777385, 14681386, 14681455, 17507929, 25901680, 26684695 and 3 more]; RPL12 (IntAct/CORUM) [PMID 12777385, 14681386, 14681455, 17507929, 25901680, 26684695 and 3 more]; RPL13 (IntAct/CORUM) [PMID 12777385, 14681386, 14681455, 17507929, 25901680, 26684695 and 3 more]; RPL13A (IntAct/CORUM) [PMID 12777385, 14681386, 14681455, 25901680, 26684695, 30075139 and 2 more]; RPL14 (IntAct/CORUM) [PMID 12777385, 14681386, 14681455, 17507929, 25901680, 26684695 and 3 more]; RPL15 (IntAct/CORUM) [PMID 12777385, 14681386, 14681455, 17507929, 25901680, 26684695 and 3 more]; RPL17 (IntAct/CORUM) [PMID 12777385, 14681386, 14681455, 25901680, 26684695, 30075139 and 2 more]; RPL18 (IntAct/CORUM) [PMID 12777385, 14681386, 14681455, 25901680, 26684695, 30075139 and 2 more]; RPL19 (IntAct/CORUM) [PMID 12777385, 14681386, 14681455, 17507929, 25901680, 26684695 and 3 more]; RPL21 (IntAct/CORUM) [PMID 12777385, 14681386, 14681455, 17507929, 25901680, 26684695 and 3 more].
RPL18A is in a complex with RPL22 (CORUM) [PMID 12777385, 14681386]; RPL23 (IntAct/CORUM) [PMID 12777385, 14681386, 14681455, 25901680, 26684695, 30075139 and 2 more]; RPL23A (IntAct/CORUM) [PMID 12777385, 14681386, 14681455, 25901680, 26684695, 30075139 and 2 more]; RPL24 (IntAct/CORUM) [PMID 12777385, 14681386, 14681455, 25901680, 26684695, 30075139 and 2 more]; RPL26 (CORUM) [PMID 12777385, 14681386]; RPL27 (IntAct/CORUM) [PMID 12777385, 14681386, 14681455, 17507929, 25901680, 26684695 and 3 more]; RPL27A (IntAct/CORUM) [PMID 12777385, 14681386, 14681455, 25901680, 26684695, 30075139 and 2 more]; RPL28 (IntAct/CORUM) [PMID 12777385, 14681386, 14681455, 17507929, 25901680, 26684695 and 3 more]; RPL29 (IntAct/CORUM) [PMID 12777385, 14681386, 14681455, 25901680, 26684695, 30075139 and 2 more]; RPL3 (IntAct/CORUM) [PMID 12777385, 14681386, 14681455, 25901680, 30075139]; RPL30 (IntAct/CORUM) [PMID 12777385, 14681386, 14681455, 17507929, 25901680, 26684695 and 3 more]; RPL31 (IntAct/CORUM) [PMID 12777385, 14681386, 14681455, 25901680, 26684695, 30075139 and 2 more]; RPL32 (IntAct/CORUM) [PMID 12777385, 14681386, 14681455, 17507929, 25901680, 26684695 and 3 more]; RPL34 (IntAct/CORUM) [PMID 14681386, 14681455, 17507929, 25901680, 26684695, 30075139 and 2 more]; RPL35 (IntAct/CORUM) [PMID 12777385, 14681386, 14681455, 25901680, 26684695, 30075139 and 2 more]; RPL35A (IntAct/CORUM) [PMID 12777385, 14681386, 14681455, 17507929, 25901680, 26684695 and 3 more]; RPL36 (IntAct/CORUM) [PMID 12777385, 14681386, 14681455, 17507929, 25901680, 26684695 and 3 more]; RPL36A (IntAct/CORUM) [PMID 12777385, 14681386, 14681455, 25901680, 26684695, 30075139 and 2 more]; RPL37 (IntAct/CORUM) [PMID 14681386, 14681455, 25901680, 26684695, 30075139, 34081545 and 1 more]; RPL37A (IntAct/CORUM) [PMID 12777385, 14681386, 14681455, 17507929, 25901680, 26684695 and 3 more]; RPL38 (IntAct/CORUM) [PMID 14681386, 14681455, 25901680, 26684695, 30075139, 34081545 and 1 more]; RPL39 (IntAct/CORUM) [PMID 12777385, 14681386, 14681455, 25901680, 26684695, 30075139 and 2 more]; RPL39L (IntAct) [PMID 14681455, 25901680, 30075139]; RPL3L (IntAct) [PMID 14681455, 25901680, 26684695, 30075139, 34081545, 36517592]; RPL4 (IntAct/CORUM) [PMID 12777385, 14681386, 14681455, 25901680, 26684695, 30075139 and 2 more].
RPL18A is in a complex with RPL41 (IntAct/CORUM) [PMID 14681386, 14681455, 25901680, 26684695, 30075139, 34081545 and 1 more]; RPL5 (IntAct/CORUM) [PMID 12777385, 14681386, 14681455, 25901680, 26684695, 30075139 and 2 more]; RPL6 (IntAct/CORUM) [PMID 12777385, 14681386, 14681455, 25901680, 26684695, 30075139 and 2 more]; RPL7 (IntAct/CORUM) [PMID 12777385, 14681386, 14681455, 17507929, 25901680, 26684695 and 3 more]; RPL7A (IntAct/CORUM) [PMID 12777385, 14681386, 14681455, 17507929, 25901680, 26684695 and 3 more]; RPL8 (IntAct/CORUM) [PMID 12777385, 14681386, 14681455, 25901680, 26684695, 30075139 and 2 more]; RPL9 (IntAct/CORUM) [PMID 12777385, 14681386, 14681455, 25901680, 26684695, 30075139 and 2 more]; RPL9P7 (IntAct/CORUM) [PMID 12777385, 14681386, 14681455, 25901680, 26684695, 30075139 and 2 more]; RPL9P8 (IntAct/CORUM) [PMID 12777385, 14681386, 14681455, 25901680, 26684695, 30075139 and 2 more]; RPLP0 (IntAct/CORUM) [PMID 12777385, 14681386, 14681455, 25901680, 26684695, 30075139 and 2 more]; RPLP1 (IntAct/CORUM) [PMID 12777385, 14681386, 14681455, 17507929, 25901680, 26684695 and 3 more]; RPLP2 (IntAct/CORUM) [PMID 12777385, 14681386, 14681455, 17507929, 25901680, 26684695 and 3 more]; RPS10 (CORUM) [PMID 14681386]; RPS11 (CORUM) [PMID 12777385, 14681386]; RPS12 (CORUM) [PMID 12777385, 14681386]; RPS13 (CORUM) [PMID 12777385, 14681386]; RPS14 (CORUM) [PMID 12777385, 14681386]; RPS15 (CORUM) [PMID 12777385, 14681386]; RPS15A (CORUM) [PMID 12777385, 14681386]; RPS16 (CORUM) [PMID 12777385, 14681386]; RPS17 (CORUM) [PMID 12777385, 14681386]; RPS18 (CORUM) [PMID 12777385, 14681386]; RPS19 (CORUM) [PMID 14681386]; RPS2 (CORUM) [PMID 12777385, 14681386]; RPS20 (CORUM) [PMID 14681386].
RPL18A is in a complex with RPS21 (CORUM) [PMID 14681386]; RPS23 (CORUM) [PMID 12777385, 14681386]; RPS24 (CORUM) [PMID 12777385, 14681386]; RPS25 (CORUM) [PMID 14681386]; RPS26 (CORUM) [PMID 14681386]; RPS27 (CORUM) [PMID 14681386]; RPS27A (CORUM) [PMID 14681386]; RPS28 (CORUM) [PMID 14681386]; RPS29 (CORUM) [PMID 12777385, 14681386]; RPS3 (CORUM) [PMID 14681386]; RPS3A (CORUM) [PMID 12777385, 14681386]; RPS4X (CORUM) [PMID 14681386]; RPS4Y1 (CORUM) [PMID 14681386]; RPS5 (CORUM) [PMID 14681386]; RPS6 (CORUM) [PMID 12777385, 14681386]; RPS7 (CORUM) [PMID 12777385, 14681386]; RPS8 (CORUM) [PMID 12777385, 14681386]; RPS9 (CORUM) [PMID 12777385, 14681386]; RPSA (CORUM) [PMID 14681386]; RSL1D1 (CORUM) [PMID 12777385]; RSL24D1 (CORUM) [PMID 17507929]; SCYL2 (CORUM) [PMID 12777385]; SLC25A5 (CORUM) [PMID 12777385]; SNU13 (CORUM) [PMID 12777385]; SRP14 (CORUM) [PMID 12777385].
RPL18A is in a complex with SRPK1 (CORUM) [PMID 12777385]; TCOF1 (CORUM) [PMID 12777385]; TOP1 (CORUM) [PMID 12777385]; TUBA1A (CORUM) [PMID 12777385]; TUBB1 (CORUM) [PMID 12777385]; TUFM (CORUM) [PMID 12777385]; U2AF1 (CORUM) [PMID 12777385]; U2AF2 (CORUM) [PMID 12777385]; UBA52 (IntAct/CORUM) [PMID 14681386, 14681455, 25901680, 26684695, 30075139, 34081545 and 1 more]; YBX1 (CORUM) [PMID 12777385].